# deoxyhypusine monooxygenase activity

Organism: Dictyostelium discoideum
Source: Gene Ontology annotations
Aspect: molecular function
Evidence codes: IEA electronic annotation; ISS sequence or structural similarity

Catalysis of the reaction: protein N6-(4-aminobutyl)-L-lysine + donor-H2 + O2 = protein N6-((R)-4-amino-2-hydroxybutyl)-L-lysine + acceptor + H2O.

Genes annotated directly (2):
- dohh-1 (PBS lyase HEAT-like repeat-containing protein): enables, IEA; ISS
- dohh-2 (PBS lyase HEAT-like repeat-containing protein): enables, IEA; ISS

Identifier: GO:0019135
Synonyms: deoxyhypusine hydroxylase activity
Parent terms: is a monooxygenase activity; is a oxidoreductase activity, acting on paired donors, with incorporation or reduction of molecular oxygen; is a catalytic activity, acting on a protein
